# subtelomeric heterochromatin formation

Organism: Candida albicans SC5314
Source: Gene Ontology annotations
Aspect: biological process
Evidence codes: IBA biological aspect of ancestor

The compaction of chromatin into heterochromatin at the subtelomeric region.

Genes annotated directly: involved in, IBA (4):
CAALFM_C602430WA, DOT1, HST1, SIR2

Identifier: GO:0031509
Synonyms: chromatin silencing at telomere; heterochromatic silencing at telomere; subtelomeric heterochromatin assembly; subtelomeric silencing; telomere chromatin silencing; Telomere Position Effect
Parent terms: is a constitutive heterochromatin formation
